TRIM44 (Homo sapiens): relations recorded in curated interaction databases

TRIM44 interacts with ACAD11 (IntAct/BioGRID) [PMID 28514442, 33961781]; ANKRD30B (IntAct/BioGRID) [PMID 28514442, 33961781]; APP (BioGRID) [PMID 21832049]; BBS1 (IntAct/BioGRID) [PMID 28514442, 33961781]; BBS2 (IntAct/BioGRID) [PMID 28514442, 33961781]; BBS9 (IntAct/BioGRID) [PMID 28514442, 33961781]; BBX (IntAct/BioGRID) [PMID 28514442, 33961781]; C17orf49 (IntAct/BioGRID) [PMID 28514442]; CALML5 (BioGRID) [PMID 30922374]; CCDC112 (IntAct/BioGRID) [PMID 28514442, 33961781]; CCDC15 (IntAct/BioGRID) [PMID 28514442, 33961781]; CDCA8 (IntAct/BioGRID) [PMID 28514442, 33961781]; CDK5RAP3 (IntAct/BioGRID) [PMID 28514442, 33961781]; CUL2 (IntAct/BioGRID) [PMID 21145461, 28514442, 33961781]; CUL3 (BioGRID) [PMID 35563538]; DACH1 (IntAct/BioGRID) [PMID 28514442, 33961781]; DACH2 (IntAct/BioGRID) [PMID 28514442, 33961781]; DDX24 (IntAct/BioGRID) [PMID 28514442, 33961781]; ELOB (BioGRID) [PMID 31253590]; ENO1 (BioGRID) [PMID 30922374]; FBXO7 (BioGRID) [PMID 27503909]; FEM1B (IntAct/BioGRID) [PMID 28514442, 33961781]; FGFRL1 (IntAct/BioGRID) [PMID 28514442, 33961781]; FLNA (BioGRID) [PMID 30922374, 35541909]; GOLGA2 (IntAct/BioGRID) [PMID 28514442, 33961781].
TRIM44 interacts with HINFP (BioGRID) [PMID 17577209]; HSPA5 (BioGRID) [PMID 30922374]; ILF2 (BioGRID) [PMID 30922374]; KANSL2 (IntAct/BioGRID) [PMID 28514442, 33961781]; MAX (BIND) [PMID 12808131]; MCRS1 (IntAct/BioGRID) [PMID 28514442, 33961781]; METTL8 (IntAct/BioGRID) [PMID 28514442]; MICU1 (IntAct/BioGRID) [PMID 28514442, 33961781]; MICU2 (IntAct/BioGRID) [PMID 28514442, 33961781]; MORN4 (IntAct/BioGRID) [PMID 32296183]; MYBBP1A (IntAct/BioGRID) [PMID 28514442]; MYC (BIND) [PMID 12808131]; NDUFAF7 (IntAct/BioGRID) [PMID 28514442, 33961781]; NEDD4 (BioGRID) [PMID 19953087]; ODAD3 (IntAct/BioGRID) [PMID 28514442, 33961781]; PBX3 (IntAct/BioGRID) [PMID 25416956]; PICK1 (IntAct/BioGRID) [PMID 32296183]; PKM (BioGRID) [PMID 30922374]; RNF187 (IntAct/BioGRID) [PMID 28514442, 33961781]; SNAP91 (BioGRID) [PMID 33961781]; SPATS2 (IntAct/BioGRID) [PMID 28514442, 33961781]; SPATS2L (IntAct/BioGRID) [PMID 28514442, 33961781]; SQSTM1 (BioGRID) [PMID 34211088]; SRBD1 (IntAct/BioGRID) [PMID 28514442, 33961781]; TAF1 (BIND) [PMID 12808131].
TRIM44 interacts with TAF1A (IntAct/BioGRID) [PMID 28514442, 33961781]; TAF1B (IntAct/BioGRID) [PMID 28514442, 33961781]; TAF1C (IntAct/BioGRID) [PMID 28514442, 33961781]; TAF1D (IntAct/BioGRID) [PMID 28514442, 33961781]; TLR4 (BioGRID) [PMID 30922374]; TRAF7 (IntAct/BioGRID) [PMID 28514442, 33961781]; TRIM10 (IntAct/BioGRID) [PMID 26186194, 28514442, 32296183, 33961781]; TRIM11 (IntAct/BioGRID) [PMID 28514442, 33961781]; TRIM17 (IntAct/BioGRID) [PMID 19358823, 28514442, 33961781]; TRIM47 (IntAct/BioGRID) [PMID 28514442, 33961781]; TRIM69 (IntAct/BioGRID) [PMID 25416956]; TSPYL1 (IntAct/BioGRID) [PMID 28514442, 33961781]; TUBG1 (BioGRID) [PMID 34382902]; TXLNA (IntAct/BioGRID) [PMID 28514442, 33961781]; TXLNG (IntAct/BioGRID) [PMID 28514442, 33961781]; UBC (BioGRID) [PMID 34382902]; VIM (BioGRID) [PMID 34382902]; ZMYM1 (IntAct/BioGRID) [PMID 28514442, 33961781]; ZNF254 (IntAct/BioGRID) [PMID 28514442, 33961781]; ZNF761 (IntAct/BioGRID) [PMID 28514442, 33961781]; ZNF91 (IntAct/BioGRID) [PMID 28514442, 33961781]; ZNF92 (IntAct/BioGRID) [PMID 28514442, 33961781].